# chondroitin sulfate biosynthetic process (GO:0030206)

Organism: Caenorhabditis elegans
Source: WormEnrichr library GO Biological Process AutoRIF
Set type: genes linked to the term through PubMed papers that mention both

Genes (19):
lon-2, sqv-8, nex-1, sqv-5, sqv-2, nex-2, chhy-1, rib-2, nex-3, sqv-7, nex-4, chst-1, sqv-3, gpn-1, sqv-1, sqv-6, cpg-1, cpg-2, sqv-4
